Disease: Coccidioidomycosis
Species: Homo sapiens
Database: DisGeNET, all sources
UMLS: C0009186
Class: Disease or Syndrome

Score below 0.1, mostly text-mined (14):
TNF, IFNG, ABO, CD14, CYP51A1, IL1A, IL1B, IL1RN, IL13, MBL2, MRC1, S100A6, TTR, SDS
